PMC7061489-NIHMS1529571-supplement-1529571 Supp Tab2.xlsx-stomach DEGs up-Unnamed 4
Homo sapiens, Enrichr library Rummagene signatures

Study: PMC7061489
Set type: gene sets mined from supplementary tables of open-access papers
Resource: https://rummagene.com/

Labelled up (225):
GJA1, MAMDC2, IFI44, NRG1, ANO7, ASCL1, MMP1, TGM2, TRPC6, ITGB6, EME2, HEY1, NUPR1, SLC6A14, ARSJ, CTSG, APOL6, RHPN2, MRO, SAMD9L, F2RL1, SLC28A2, TAMALIN, FOSL1, EPS8L1,
CXCL10, ARHGEF26, SAP30, PSG8, SLC35D3, B3GALT5, PHLDA2, FST, ACOT1, MFSD2A, LILRA1, EPSTI1, OAS3, NES, PLA2G2A, MALL, ACTA2, TRIM15, SPRY4, MSR1, SSTR1, UBE2L6, ESRRG, FZD8, ATP1A2,
PSG3, CDH2, VSTM2A, FAM20A, EMP1, MS4A2, ELAPOR2, IDO1, GBP5, ATP4A, SEMA3C, ETS2, RASSF6, NPY1R, PSG6, FGA, LILRB2, ATF3, PSG7, ASPHD2, SLC15A1, PRRT2, NLRC5, FRMD3, B3GNT6,
IL1RN, UNC5D, PHLDB2, STAT1, BIRC3, KCNJ16, CRABP2, LILRB5, SCUBE1, TNN, LILRB1, CHN2, PDE4C, IL1B, FNDC1, RHPN2P1, CYP3A5, ABCG8, CPNE4, JAG1, ANGEL1, CTNNA2, PXDN, SYNPR, LILRA4,
MAOB, RSAD2, BATF2, RPRM, TRIM40, ASPG, LAMA3, ZSCAN4, SGIP1, PER3, DIO2, TPBG, GALNT13, DPYD, PLEKHH2, PSG4, STK40, SOX2, ACOT2, TARS1, MYD88, RGS7BP, CCL5, LMX1B, CEACAM5,
WSB1, ADAMTS15, GPR155, DDC, PARP14, OTC, ECHDC3, SLC6A20, NOMO3, LIPF, IGSF3, SYNPO2, GC, EFR3B, COL7A1, PFN2, SERPINB8, LILRA6, CGREF1, CEACAM7, ACSM1, PENK, PLEKHG5, GIPR, IRX2,
DUSP4, GPBAR1, FSTL4, PTGER4, MMP10, HK2, HECW2, ITGA2, SIX2, HSPA4L, HHIP, EPHA2, LILRA3, WARS1, CARTPT, SYNJ2, OASL, IGFBP3, FADS2, CEACAM1, PLXNA3, PSG9, PEG10, QRFPR, SLC23A3,
DHRS9, CXCL9, MME, MCOLN3, TUBB2B, XAF1, CCN2, COL5A1, NOMO2, CXCL11, TAP1, CKM, NOMO1, ATP13A5, SHISA2, ATP4B, COL2A1, KCNH8, PCSK6, TNS4, MYOCD, LRRC8A, SCG2, FN1, TNFRSF12A,
PPARD, SMOX, SLC45A4, SLC18A1, CDCP1, CPLX2, SPNS2, LILRA2, MAFF, F3, SOCS3, IL22RA1, ZFAT, CEACAM6, FAM181B, DNAJC12, HAPLN1, DEFB1, PSG1, CMPK2, MXD1, CD36, CRISPLD2, SESN2, PNP
